# GO0045778 positive regulation of ossification

Organism: Mus musculus
Source: miEAA, miRWalk GO mature

microRNAs (21):
mmu-miR-106b-5p, mmu-miR-133a-3p, mmu-miR-135a-5p, mmu-mir-137, mmu-miR-17-5p, mmu-miR-181a-5p, mmu-miR-190a-5p, mmu-miR-204-5p, mmu-miR-205-5p, mmu-miR-20a-5p, mmu-miR-211-5p, mmu-miR-217-5p, mmu-miR-218-5p, mmu-miR-23a-3p, mmu-miR-2861, mmu-miR-30c-5p, mmu-miR-338-3p, mmu-miR-340-5p, mmu-miR-34c-5p, mmu-miR-541-5p, mmu-miR-9-5p
